Set: PMC2556095 F6
Species: Homo sapiens
Database: Enrichr library PFOCR Pathways 2023
Study: PMC2556095
Set type: genes read from a pathway figure of a published paper
Resource: https://pfocr.wikipathways.org/

Genes (9):
SMAD3, TGFB1, IRF6, SMAD2, SMAD4, TF, TRF, SMAD7, OVOL1
